# CLASRP

Organism: Homo sapiens
Source: Enrichr library BioPlex 2017
Set type: proteins that physically interact with the named protein or belong to its complex
Resource: http://bioplex.hms.harvard.edu/

Genes (21):
- SNIP1 (Smad nuclear interacting protein 1)
- JPH4 (junctophilin 4)
- PUM1 (pumilio RNA binding family member 1)
- LUC7L (LUC7 like)
- ATXN1 (ataxin 1)
- ATXN2 (ataxin 2)
- ZNF703 (zinc finger protein 703)
- GAK (cyclin G associated kinase)
- WSB2 (WD repeat and SOCS box containing 2)
- TMEM184B (transmembrane protein 184B)
- ATXN1L (ataxin 1 like)
- PIP4K2A (phosphatidylinositol-5-phosphate 4-kinase type 2 alpha)
- ACADVL (acyl-CoA dehydrogenase very long chain)
- U2AF2 (U2 small nuclear RNA auxiliary factor 2)
- PUM2 (pumilio RNA binding family member 2)
- CLK2 (CDC like kinase 2)
- LUC7L2 (LUC7 like 2, pre-mRNA splicing factor)
- RBM38 (RNA binding motif protein 38)
- CFAP20 (cilia and flagella associated protein 20)
- EED (embryonic ectoderm development)
- HELZ (helicase with zinc finger)
